positive regulation of feeding behavior
Mus musculus, Gene Ontology annotations

Any process that activates or increases the frequency, rate or extent of feeding behavior.

Identifier: GO:2000253
Synonyms: positive regulation of behavioral response to food; positive regulation of behavioural response to food; positive regulation of feeding behaviour
Parent terms: is a positive regulation of behavior; is a regulation of feeding behavior
Regulates: positively regulates feeding behavior
Child terms with annotated genes: positive regulation of eating behavior (8)
Aspect: biological process
Evidence codes: IBA biological aspect of ancestor; IDA direct assay; IEA electronic annotation; IGI genetic interaction; IMP mutant phenotype; ISO sequence orthology; ISS sequence or structural similarity

Genes annotated directly (9):
- Ghrl (ghrelin): involved in, ISO
- Agrp (agouti related neuropeptide): involved in, IBA; ISO; IEA
- Drd1 (dopamine receptor D1): involved in, ISO
- Nr4a3 (nuclear receptor subfamily 4, group A, member 3): involved in, IMP PMID:19523439
- Insl5 (insulin-like 5): acts upstream of or within, IDA PMID:25028498; IGI with Rxfp4 PMID:25028498 | involved in, IBA
- Rxfp4 (relaxin family peptide receptor 4): acts upstream of or within, IGI with Insl5 PMID:25028498; IMP PMID:25028498
- Mc1r (melanocortin 1 receptor): involved in, ISO; IEA
- Sgip1 (SH3-domain GRB2-like (endophilin) interacting protein 1): involved in, ISS; ISO
- Cfap20 (cilia and flagella associated protein 20): involved in, ISS; IEA; ISO

Further genes annotated to more specific terms (5):
- Oprk1 (opioid receptor, kappa 1)
- Npy (neuropeptide Y)
- Ghsr (growth hormone secretagogue receptor)
- Mtor (mechanistic target of rapamycin kinase)
- Opn3 (opsin 3)
